neuron projection regeneration
Danio rerio, Gene Ontology annotations

The regrowth of neuronal processes such as axons or dendrites in response to their loss or damage.

Identifier: GO:0031102
Parent terms: is a regeneration; is a neuron projection development; is a cellular response to stress
Child terms with annotated genes: axon regeneration (16)
Aspect: biological process
Evidence codes: IBA biological aspect of ancestor; IMP mutant phenotype

Genes annotated directly (2):
- mvp (major vault protein): acts upstream of or within, IMP PMID:23106570
- omgb (oligodendrocyte myelin glycoprotein b): involved in, IBA

Further genes annotated to more specific terms (16):
ascl1a, cspg5a, sema4d, cnp, tncb, dpysl2b, mcamb, wfs1b, scn8ab, l1camb, dcc, neurog1, b3gat1a, gap43, ptena, lrp4
